Disease: Streptococcal sore throat
Species: Homo sapiens
Database: DisGeNET, all sources
UMLS: C0036689
Class: Disease or Syndrome

Score below 0.1, mostly text-mined (6):
- MYOM2 (myomesin 2)
- GAST (gastrin)
- GALNS (galactosamine (N-acetyl)-6-sulfatase)
- HLA-DRB1 (major histocompatibility complex, class II, DR beta 1)
- TRBV20OR9-2 (T cell receptor beta variable 20/OR9-2 (non-functional))
- PAGR1 (PAXIP1 associated glutamate rich protein 1)
